TG(18:3(6Z,9Z,12Z)/20:4(5Z,8Z,11Z,14Z)/20:4(8Z,11Z,14Z,17Z))
Homo sapiens, Harmonizome dataset HMDB Metabolites of Enzymes

Link: http://www.hmdb.ca/metabolites/HMDB53120
Set type: metabolite
Association: protein-metabolite associations by manual literature curation
Measurement: association by literature curation

Genes (34):
APOA1 APOA4 APOA5 APOB APOC3 APOE CD36 CEL CES1 CETP CPT1A CPT1B CPT2 DGAT1 DGAT2 LIPA LIPC LIPE LIPF LIPG LPL MGLL MOGAT1 MOGAT2 MOGAT3
MTTP P4HB PLB1 PNLIP PNLIPRP1 PNLIPRP2 PNPLA3 PNPLA4 SLC27A1
